floor plate midbrain region
Danio rerio, Alliance of Genome Resources curated wild-type expression

Floor plate that is part of the midbrain.

Identifier: ZFA:0001677
Parent terms: is a anatomical entity; is a multi-tissue structure; part of floor plate
Aspect: zebrafish anatomy

Genes expressed here (1):
- foxb1a (forkhead box B1a): (Pharyngula:Prim-15, RNA in situ) PMID:9683740; (Pharyngula:Prim-25, RNA in situ) PMID:9683740; 2 more
